AKAP11 (Homo sapiens): relations recorded in MSigDB transcription factor motif sets

AKAP11 has its expression controlled by HNF4A; LEF1.